# EIF1B

Organism: Homo sapiens
Source: miEAA, NPInter mature

microRNAs (8):
hsa-miR-485-3p, hsa-miR-3184-3p, hsa-miR-1249-3p, hsa-miR-665, hsa-miR-373-3p, hsa-miR-6884-5p, hsa-miR-423-5p, hsa-miR-5590-3p
